fallopian tube
Homo sapiens, Harmonizome dataset HPA Tissue Gene Expression Profiles

Either of a pair of slender ducts through which ova pass from the ovaries to the uterus in the female reproductive system of humans and higher mammals. (BRENDA Tissue and Enzyme Source Ontology, BTO_0000980)

Set type: tissue
Association: gene-tissue associations by differential expression of gene across tissues
Measurement: gene expression by RNA-seq

High expression (2081):
LRRC23, IFT56, RSPH9, CFAP157, PIERCE1, EFCAB10, CFAP126, RIBC2, RIBC1, FAM27B, DNAAF10, NUDC, ANKRD54, ANKMY1, DCDC2B, TEKT1, RSPH10B, DNAAF8, UBE3D, ANKRD66, RSPH10B2, DYDC2, RFX3, EFHC1, TSNAXIP1,
LRRC43, LRRC46, DRC3, DRC12, CCDC157, TMEM107, ZMYND10, WDR77, CFAP298, SAXO4, STOML3, NELFE, MEIG1, ZNF487, FLACC1, SAXO2, DNAH2, SPAG8, CFAP58, CFAP57, CFAP53, PRR29, DNAAF5, TTC5, CAPS,
CFAP263, RUVBL2, TTLL9, FBXW9, LRRC10B, WDR54, UFC1, KCNRG, PSENEN, RABL2A, RABL2B, CFAP161, CCDC146, NME9, DRC10, LRTOMT, TTC21A, SOX3, LRGUK, CIMIP5, PUF60, OVGP1, ECT2L, CCDC81, IFT27,
CCDC17, PPP1R42, MAK, TMEM231, CFAP184, APOBEC4, CFAP45, STPG1, DRC5, CNGA4, FBXO21, DYNLRB2, IMPG2, ARMC2, RSPH4A, IK, ROPN1L, MRPS2, DNAJB13, DLEC1, EFHB, DNAI4, C21orf58, ODAD1, IFT54,
PEX6, CMTM6, MNS1, TEKT4, AK9, C22orf15, SPATA18, CFAP90, FAM27C, FBXO15, FHAD1, CDHR3, KATNIP, SPA17, TOGARAM2, C6orf118, STIMATE, WDR93, SPAG6, DALRD3, IFT46, DNAAF19, OBP2A, PPIL6, DRC2,
TUBB4B, CETN2, TEKT2, PACRG, HYDIN, SPATA33, TSGA10, ZNF474, TPPP3, CCDC78, INTS5, WRAP53, PIH1D2, MDH1B, CCDC170, GAS2L2, MYCBPAP, GON7, ERGIC3, FANK1, CFAP144, WDR38, OBP2B, ARMC3, TIGD4,
DPCD, CFAP54, CCDC40, FAIM, CIMAP3, LRRC34, ZNF473, C7orf57, C2orf81, CFAP276, IFT43, CFAP43, MKS1, FAM187A, FAM227A, POLD2, DYNLT2B, UBXN10, LRP2BP, CFAP251, CFAP96, AGBL2, TTC16, RSPH1, C20orf96,
ODAD3, SDR42E2, LRRC2-AS1, HSPBP1, CFAP77, RUVBL1, NXF5, CCDC180, ZNF625-ZNF20, SPACA9, ELOF1, SPATA17, CFAP300, KIF24, AK7, EFCAB6, LRRC18, VWA3B, IPO4, TRIM32, DENND6B, TTC34, CCDC39, RAD54B, EFCAB12,
MOK, TMEM232, CCN6, TMEM222, ZSCAN5A, CDHR4, ZNF20, PCDHB1, GET1, P4HTM, TTC29, UMODL1-AS1, FUZ, DRC1, SPMIP6, ENO4, DYNLT5, DNAI2, DRC9, CFAP70, DNAL4, CSPP1, LYPD1, VCF2, FAM120B,
ODAD2, CFAP100, CABCOCO1, TCP11X1, DRC8, NXF2, SIAH3, PLA2G4A, DNAAF1, DUSP11, CFAP44, DNAH9, NXF2B, WDR49, ZDHHC1, SPATA6L, DPY30, IFT70B, HMGN3, TCTN2, MSH5-SAPCD1, ULK4, TMEM234, CFAP52, MAP3K19,
COQ8B, OSCP1, CATIP, TOMM34, DYNLT4, CFAP95, DNAAF11, EPPIN, TUBGCP2, DUSP18, IL5RA, VWA7, GLB1L, FAM174A, TCP11X2, LDLRAD1, ZNF3, ZMAT5, MORN1, CCDC33, IQCC, SLC35A2, SPATA6, ABITRAM, LRWD1,
ZMYND12, VWA3A, KAT5, NEK5, OR2C1, DNAI1, LIAT1, DHX30, KIF6, DTHD1, FAM86B2, RUNDC1, NEK11, ADGB, C10orf95, VRK3, LRRC71, C1orf87, C22orf23, LRRC27, ENKUR, UBXN11, UNC119B, NEK10, CFAP65,
DNAH12, LCA5L, DNAI7, SPEF1, RFXANK, LRRC56, ANKRD45, MAPK15, AK8, DNAH7, DRC7, ZNF497, CFAP210, PSPH, ANKRD42, ANKUB1, CCDC24, TCP11, DAW1, FOXJ1, TCTN1, TTLL5, HOATZ, PRPF6, TTLL10,
DNAAF2, CFAP206, DNAAF3, TTC21B, FBXL13, MSLN, CFAP73, PIGU, MORN2, TUBB8, UMODL1, MTMR8, CCDC13, C8orf34, TIPE1, CFAP47, AKAP14, SNTN, ZFHX2, CEP43, MOSPD1, MORN3, TMEM68, GLYR1, TPRKB,
FAM27E2, B9D2, NOXRED1, CCDC191, EFHC2, CLXN, STOX1, ZNF19, CCDC74A, STYXL1, TOGARAM1, TASP1, NXF3, ZBBX, RPP38-DT, WDTC1, DEUP1, SCAMP4, TEX9, C1orf141, USP21, ATRAID, ZNF544, TMEM94, LRRC63,
C11orf16, CCDC61, CFAP299, DNAH6, NXNL2, ANKRD65, FBXO36, SPAG16, BBOF1, ZC2HC1C, DNAL1, FAM27D1, CFAP74, C6orf52, TTC23L, IQCE, LEKR1, CAPS2, NME7, SMPD2, TEX56P, LRRIQ1, ZNF157, FSIP1, FAM86B1,
GMNC, ZNF584, FGF14, STMND1, PPOX, HOXB4, RPGR, CAPSL, DNAH3, CIBAR2, IQUB, ADPRS, DZANK1, RFX2, JPT2, MRPL18, TEKT3, KIF19, CFAP92, CCDC138, IQCH, TMEM67, CBY1, KLLN, CYB5D1,
B9D1, LMNTD1, SUMF2, KCNE1, ZNF607, TOB2, CCNA1, LRRC73, PPIE, CDC20B, DNALI1, TMEM190, VANGL1, KIF9, FAM27E3, BCAS3, NSMCE1, RPGRIP1L, AHSA1, MINDY4, WDR45B, CEP126, RAB36, MTX1, CCDC34,
DCAF12L1, CCDC89, CCDC30, HOXA4, GPKOW, TTC12, HEY2, CLBA1, LIPJ, SMKR1, SOX30, ZNF611, CNTF, RTL8A, STK33, THTPA, BLCAP, CC2D2A, C6orf163, EFCAB11, PSKH1, NWD1, H2BC26, CIB1, WDR5B,
CXorf58, ANAPC4, ZNF599, RSPH14, CSTPP1, UBOX5, POLR1C, GRIN3B, IQCK, KIAA0825, DYNC2LI1, AKAP3, FAM216B, IFT22, PNLDC1, TMEM218, CFAP221, DUSP19, DEFB124, BTBD9, DNAAF4, PUM1, LRRC41, FAM81B, NHLRC4,
L3MBTL2, CEP83, INTS3, LCA5, MTMR12, CDC14A, CNGB3, IFT140, DNAH5, C8orf44, ARHGAP39, CIMIP6, GPR135, ASRGL1, RIIAD1, DYNC2I1, KLHDC9, KIF27, PACRGL, ARL6, PSMG3, MOCS3, PINLYP, LZTFL1, CDH12,
SPATA4, BAIAP3, TM9SF4, ZSCAN21, MRPS17, CHTF8, IFT122, TTLL1, SPEF2, PFN4, BANF1, DNAH10, IFT52, PARD3B, COG8, ANKRD17, CCDC74B, EIF4EBP3, PRDX5, NAT14, ZNF282, TMEM219, DNAH1, DNAH11, RNF26,
REM1, CD164L2, IFT70A, FAM47E, UTS2B, SAXO1, ZNF713, TTLL13, PROSER3, SNUPN, GJB7, ERICH3, TUBA3D, NSUN7, SCARA3, RIC8A, VEZF1, NAF1, GPR108, AAAS, WARS2, CEP162, WDR83OS, PTGES3, NUP62CL,
CFAP61, NME6, LPAR3, DYNC2I2, PIGC, ALOX15, LMLN, ZNF396, TP73, TM9SF1, PIERCE2, CUL7, IFT38, DNAJC14, PSMD10, TAF6, ADGRG2, SYS1, CDK20, OXTR, KATNB1, SAMD15, CFAP119, DRC4, PIAS3,
COG7, USP53, SCGB1D2, JHY, DKKL1, UBA1, UBL4B, CTDSP1, MUC16, IFT74, NME5, MC4R, WDR73, KCNK15, INTS10, LIMS3, BCL9, MYG1, IMMP1L, ATXN7L3B, BUD23, SPAG17, EXD2, NFRKB, GFM2,
GAS6, SLITRK5, CCDC71, DYNLT1, CDC16, STK36, CHRNA9, HSPA1L, POLL, CIMIP2C, NRF1, LRRIQ3, PARS2, ZFP41, GPD2, SLC35H1, ANKFN1, LGR6, EXOC7, ST6GALNAC2, DPH1, NOB1, AGPAT1, MEGF11, ZNF749,
POLR2C, EIF3CL, CEP89, FAM181A, ZNF689, ERF, INPP5E, ZNF440, PCSK4, FANCF, SRGAP3, SCAF1, STX18, MCMDC2, RLN2, VPS28, RBBP8, DZIP1L, ACTR1B, POU2AF3, IGFBP6, TMEM42, ZNF574, DYNLRB1, NMBR,
C16orf46, EVA1C, SYT10, INTU, JMJD8, TRMT1L, PRMT1, EMC4, GSTA3, RASSF9, AAR2, CFAP418, MAP6, WDR35, RPP38, LINC00908, DNAI3, MORN5, SMUG1, PRSS33, RNF32, FARS2, RGS22, LIMS4, SOX17,
UBE2D2, ERBB4, GOSR1, GPR156, GEMIN8, INTS14, SLC24A1, ZNF132, RAI2, ZNF174, GASK1A, CDC42EP4, TGIF1, NPHP1, KIF21A, SMG7, PRMT5, HSP90AA1, MEA1, ZNF627, COPS6, BBS5, TGIF2, CDKL1, RBM23,
ZNF609, SPG21, KBTBD4, CUEDC1, C10orf67, MBOAT1, NPHP4, ZNF561-AS1, PCM1, WFDC3, ZDHHC4, LRRC9, METTL25B, SLC22A4, HOXC4, C14orf93, MICAL3, ZNF214, NPRL3, DACH2, ZNF385C, CSMD1, ZNF747, MED11, LMAN2L,
NTHL1, THSD4, CIMAP1B, FYB2, TUSC2, ZNF799, NEK1, BBS9, CFAP91, PPP1R36, CRACDL, SAMD11, ZNF446, PRRT3, FAM229B, ISYNA1, SPATA24, IDS, NUTM2E, EEF1AKMT1, BRF2, TRIM27, NOA1, FSD1L, NUTM2B,
SAXO6, CCDC148, TMC3, ODF2, CEP97, PCIF1, TRMT10A, DCAF12L2, C2orf42, PTPRT, SLC41A3, TSPAN31, PUDP, PIGV, ANKDD1B, NUDT2, MED29, CAPRIN1, CFAP20, FAM161A, IRAK1BP1, BICRA, TMEM221, PGLS, SLC16A11,
PYCR2, AFDN, POFUT1, ALKBH3, CCDC121, ARSG, MED25, RSPO1, NEIL2, PPP4R3B, NEK4, PES1, EIF3M, COLQ, PLPPR3, VTCN1, NPR1, IFT88, C2CD3, ACYP1, BTG3, KDM4D, ADCY8, SLC71A3P, CCHCR1,
JRKL, TRIM39, TRAPPC9, DZIP3, AASDH, EIF3C, NELL2, EFCAB7, POC1B, PHTF1, ADGRF2P, GCLC, CCDC181, MCAT, FAM182B, H4C14, CRTAC1, AGBL4, LINC01550, FOXD4L4, KCNMB2, AGBL5, FBXO6, CORO2B, HSPH1,
TMTC4, CCDC60, ANKRD16, STAM2, CRISP3, IFT81, LRRC61, PI4KB, SNX17, FIBP, PXN, TLCD1, PATZ1, IMPDH2, CACNA1D, PPP5C, KIAA0753, TPRA1, C11orf68, PAX2, CFAP46, KLHL32, CATSPER3, FRMPD2, DCAKD,
RITA1, FOXD4L6, TUT1, KIAA0319L, C12orf43, APOBEC3F, UBIAD1, EYA2, ZNF813, KCNC3, SLC25A14, CFAP69, ANKS1A, ADCYAP1R1, CES4A, MEIS1, WDR25, HOXB2, H3C15, FZD6, TTYH1, BDP1, ING4, TRMT112, TMEM216,
PPP5D1P, AP4M1, ZNF263, MYCBP, USP51, TYW2, NMNAT3, SDHAF4, CD81, PPP2R2B, PIP4K2C, H4C15, HSF1, C11orf65, KCNH3, TRAF3IP2, SMYD5, ALMS1, ZNF496, WBP1, SCN1A, USP19, GPR162, H3C14, ZNF112,
ZCCHC12, CACNG6, BBS4, ATP4B, AMER2, CEP41, PPP1R7, SLC47A2, LCN12, TMEM132C, RBM43, WDR31, NLE1, SWI5, SF3B2, FNDC11, HIPK1, TMEM101, OTUB1, BBS1, IGF1R, DRG2, TSEN34, SYTL3, ZNF516,
SF3B4, CCDC175, MRPL23, KBTBD6, ESR1, GCLM, FOCAD, ERP27, MATCAP1, CEP19, TMPRSS3, SLC27A5, GFRA1, PGBDF, ALG10B, ZNF556, KATNAL2, VPS25, MGAT5, DPM2, BRS3, DHX40, SVOPL, SAMD4B, TMEM248,
POMGNT2, SUDS3, DYNC2H1, TRAPPC2L, IFT57, RAB1B, GNB2, MTHFSD, AK1, MUL1, XRCC1, C19orf44, PIGO, CFAP20DC, ZNF324B, ZNF665, LMAN2, RRP9, SERPINI2, ZNF205, SPICE1, BCDIN3D, HOXC5, PODXL, SPRYD3,
SFRP4, ZKSCAN7, C1ORF134, NMRAL1, POLDIP3, IFT172, HSP90AB1, NUTM2D, TMEM9, DAD1, OCEL1, AMN1, ANKK1, ZNF777, RLN1, RNF167, RANBP10, MRPL48, GARIN4, URB1, RBP1, ULK2, ZNF232, DYRK1B, TWNK,
EIF2D, RGS7BP, IFT25, ZNF391, NYNRIN, CHCHD5, RCN2, DYNLL1, LY6G5C, ZNF423, SSU72, ZSCAN5C, SMIM7, MRPL54, ANKRD30BL, CATSPERE, LRFN5, ANKRD31, ACBD7, FOLR1, ZNF623, NRG3, APOBEC3C, MANBAL, DCDC1,
DRC11, FSBP, RTL10, TXNL4B, ZBTB12, COL28A1, FAM107A, MPI, ZMYND8, IPO9, SLAIN1, ANKRD6, TARBP2, CCDC97, TCF12, PARP16, ALPG, TMEM115, RPL7L1, CHID1, RGS9, ZNF337, ERAL1, RPL22, KNDC1,
ALDH3B1, HPS6, TRMT5, METRN, GARIN5A, JKAMP, MYBPHL, LIG3, NHP2, SIRT3, PSPN, ACTRT3, TMEM120B, IFITM1, TFAP4, PRKCSH, CCP110, ZMYM3, TSPEAR, RPRD2, EYA4, GLT8D1, POLR2I, M1AP, IGBP1,
ALDH1A2, RNPC3, ZNF70, FCF1, DTX3, PICK1, C6, CRTC1, ULBP3, ZNF236, TMEM179B, SF3B5, SARM1, NUTM2A, SHQ1, ABCA10, ALKBH2, SDCCAG8, FBXL2, GNAT1, GSTM5, FAM227B, FABP6, SLC23A1, ZSWIM1,
BCL7C, SCGB1A1, TSPOAP1, SMIM19, TMEM187, KEAP1, HHAT, CNTN3, ENDOV, NRIP1, WDR5, ZNF629, UROC1, COQ4, APH1B, SCGB2A1, REC8, STK16, VWCE, RPL15, GPR137, NR2C2AP, DDR1, CTXN1, ZSCAN18,
ZNF324, TADA3, ITPA, TCTN3, GPANK1, ARL2, CSNK1G1, BHLHE41, KRTCAP2, INO80B, XPNPEP3, ADGRA3, FBXO24, WT1, TXNDC12, HDAC4, CREG2, KCTD1, EPCIP-AS1, VMA21, FAM120A2P, LAS1L, RBM10, SLC27A6, WWP2,
FOXD4L3, ZNF268, MBTPS1, STAU1, MAPRE3, GLIS3, KERA, PLCH1, FIS1, RPL26L1, ERCC2, LRRC45, HOXB3, CEP164, ARL3, ZNF33A, IFTAP, MAGEH1, MBOAT4, ZNF606, HEMK1, TYW1, MECP2, VWC2L, PRKX,
ORAI3, TMEM258, NIF3L1, CDK9, OSR2, RNASEK-C17orf49, PLEKHG7, SUPT3H, SMAD1, ZNF501, SORL1, SLC9C2, MACROH2A2, ENKD1, ACTR3B, WDR90, LEMD1, AR, PPP2R1A, PTOV1, IMMP2L, WRNIP1, ALPP, PHACTR3, LGR5,
THAP11, PRDM11, RPL7A, NPAS3, AMZ2, WDR91, ZNF816, CCDC8, PEMT, EMD, CCT6B, CASC3, ZNF329, SYNGAP1, GARIN1B, ETFBKMT, CMTM7, CRISP2, KIAA0319, ELAVL1, AP3M2, DCT, RIMS4, EDC3, ZNF704,
KCNJ2, GALT, LYRM1, GP5, ZNF416, TBL2, FPGS, SLC22A23, BMPR1B, SLC25A29, IL12A, LAMC2, SDK2, LOXHD1, MLF1, WDR86, NDP, ZBTB22, RPL10A, ZNF546, ESPNL, ZNF16, ZNF273, ZNF814, C12orf76,
SPIN1, ADCK2, RNASET2, ERLIN2, AGTRAP, KPNA7, SSBP4, ARL13B, NPR2, MRPL24, LDHC, ZBED2, ERLN, NARS2, EIF3L, PRR18, LINC00999, BET1L, GLB1L2, VGLL4, URM1, CENPS-CORT, ZNF229, SYT12, PPP4R2,
CIMIP2B, SMG6, CHM, COPRS, BCAM, KLHDC10, CAGE1, CACNA1B, TULP3, MRPS18B, ARSD, MRPL3, RRAGB, PYURF, C9orf163, DIDO1, MSH3, FOXL2NB, KDM3B, RAI1, OMG, CACHD1, CELSR2, HOXA2, FKBPL,
ZNF420, CCDC6, PLAAT4, PSMC3IP, CALR3, TBC1D13, TMEM185B, ZC3H14, ZNF559, MLLT1, ZNF264, TFCP2, ZNF454, FBXO16, SLC39A3, DENND2B, CEP70, FIZ1, NBEAL1, TBC1D22B, CACNA1G, ZNF48, CFAP36, CYB5D2, RTP4,
FAM90A1, MACROD2, NPIPA8, PRMT8, LIMS1, PKP2, VPS11, CCDC198, TEX261, ZXDA, TMED6, CHST4, GALNS, KANSL3, RRAGA, NBAS, SLFN13, BLOC1S1, ALKBH5, UBL7, OPCML, VMA22, SKIC8, RABEPK, FOXL2,
MEAF6, RTL6, EIF4B, RADIL, RAB6B, HOXA5, TPRN, THNSL2, PITPNA, PABIR1, MGMT, SLC39A6, GSTP1, ZNF8, TSC22D1, MED22, SEPHS1, POFUT2, ICA1L, LRRC37A3, LOXL4, POLR3H, TCF24, ZC3H10, PDZD4,
CYREN, LCMT2, TUBA3E, DLG3, ZNF526, SOX13, C12orf57, PRPF31, GRIN2A, PIK3R1, PKHD1L1, ZXDB, TRIM4, UQCC4, TPGS2, RACK1, CTDSP2, TPPP, LRRIQ4, TCEA2, TTC28, TMEM254, PLXNB1, ANKRD13C-DT, TMEM17,
IGFBP5, PLD6, CBX8, ATP5MC2, MS4A8, PEX14, ERICH2, WDPCP, TTC4, KDM1A, ZNF343, NUDCD3, GABARAP, MAML1, SLC45A4, CLDN24, ZNF334, WDR19, RPN1, PITPNC1, QTGAL, DLGAP1, PAX8, CNBD2, EIF3D,
CABYR, RHEBL1, ZBTB3, GLIPR1L2, MDP1, PRDM5, SLC34A2, IKZF4, SSRP1, TRAP1, NDUFA7, CD2BP2, PCNX4, IFITM3, SETBP1, PGR, SURF1, XPR1, PRMT3, BRK1, OTUD7B, SAYSD1, KAT14, DOK5, GJC2,
CDRT4, PGAP2, PYCR3, B3GALT6, FBXW11, ID4, MSL1, CLGN, ZBTB9, ZNF619, RANGRF, ELP2, RPS4X, VPS72, PBX1, EARS2, CIPC, SLITRK2, WBP1L, ZFP92, GNPAT, CZIB, CRB1, KRABD1, IQSEC3,
FOXD4L5, CENPS, BBS12, BSCL2, UTRN, RPS3, CST6, CIMIP1, JAGN1, EMX2, SH2B1, ZNF79, OTUD4, ABCD4, NAIF1, CDH16, ANAPC5, DCAF5, TTLL6, TRIM45, PTPRQ, HDLBP, TBC1D8, LRRC3C, TMEM186,
PSMB5, MAN1B1, DOLK, ZNF180, TSHZ1, HMGXB3, CCT7, SUPT20H, PANK2, CLTA, CHST9, CCDC87, IL20RA, GTF2IRD2, TMEM177, DPF2, KLHDC8A, ATF6B, SPART-AS1, CBLN4, TAB1, SAMM50, BCS1L, SLX4IP, C19orf53,
TBR1, CIRBP, ZSCAN32, MVB12A, SLC7A11, NDUFV1-DT, TMEM129, TIMM22, INTS11, SIX4, TRRAP, C8orf48, RARA, ADGRA1, HOXB1, THRA, AQP10, CSNK2A1, DIS3L2, GRIA2, RTF2, AMY1C, AMY1A, AMY1B, HOXD1,
PTGS1, ERICH5, SGF29, CHD3, GPR12, SNAPC2, SUSD3, KDM1B, SPAG7, NME1-NME2, PTCHD4, ZNF658, CIZ1, KAT6B, LTC4S, SGSM1, C14orf132, PRMT2IP, MRNIP, RERGL, TARS2, TRIM46, SUMF1, RIMS2, RPS14,
PAF1, TRMT44, IRF2BP2, METTL27, STXBP1, SIMC1, GTF2IRD2B, SUMO2, P4HA1, CASP9, PI4K2A, GTF2I, DPT, KAT8, SDHAF2, MRTO4, GMPR, FAM193A, SSH1, BCL2L1, HS3ST6, MKLN1, NPIPA2, EXOSC6, ZNF84,
PDRG1, PDPK1, LRRC36, NDUFAF3, LRRN2, ADGRL1, SSR3, SMARCA2, CROCC, TTI1, UTP25, SNAPC4, ZNF133, SINHCAF, INO80E, BICD1, UCP2, ZNF445, FASTKD3, TUB, STX2, EEF2KMT, HSF2BP, OGFOD2, ADISSP,
NCBP2L, NPIPA3, STIP1, AKR7A2, GTF3C5, EP400, FOXN4, G6PC3, ZFYVE19, RSPH3, ZDHHC11, KCTD12, FAM171A2, REV3L, CSNK2A3, C9orf50, CCT3, SHANK1, METTL13, ANKRD53, C9orf72, AARS2, DHRS7B, VWA2, SLC41A1,
ABRAXAS1, FBXW10, WDR88, UBE2Z, FAM149B1, MAG, CDPF1, CHCHD6, ANKEF1, BUD13, RERG, F10, MOBP, POLR2G, PAAF1, MPPED2, PTCD1, EXOSC5, SPATA31H1, FBLN7, LAPTM4B, MTCH1, ABHD16A, PSMB1, LY6S-AS1,
PREX2, CLSTN1, GMPR2, LARP1, MYEF2, EBNA1BP2, ERMAP, LYPLA2, ADGRA2, RNF121, RPS5, GALK2, MRAP2, PHC1, ZNF414, ARFGAP2, ERI3, ADGRG4, GOLPH3L, TEX264, DAPL1, NAXE, KIF3A, SERINC4, SERTM1,
LDOC1, LRRN4, ZNF34, GDF9, GRAMD2B, AAMP, EFNB3, ALG8, ZNF772, TRIT1, ZFP3, ELOB, PLAG1, HOXB5, WIPF3, DET1, THSD7B, NCALD, DPH5, C2orf76, TRIM17, MBP, LMBR1, LETMD1, TEX26,
ZNF610, AMER1, ZIK1, ARHGAP26, UCK1, ZNF581, ZNF248, CLHC1, CDH22, SNED1, RAB28, DHRSX, TCF23, MUM1, STOML2, NPIPA7, ARB2A, ATP2B3, SLC25A17, PPM1E, PEX11B, ZNF691, FAM170B, C5orf15, GJA4,
PPP4R4, STAG3, NFXL1, MAMLD1, NOTCH2NLA, HEMK2, POC5, GTPBP1, FAM151B, SMYD2, WBP11, LAMP5, C2orf15, RPP21, PAK6-AS1, ASXL3, EEF1A1, S100A13, ZBTB42, KLHL14, ZNF703, CCDC160, TNFRSF19, TRH, ZFR2,
ZNF875, PRIMA1, SLC6A13, SPIDR, RAB5B, ZCWPW1, NUBP1, KLK8, FBH1, TRMT61A, KRT10-AS1, TRAPPC3L, ZNF33B, ZNF177, PGF, ANKFY1, LINC02693, NKAPD1, TMTC2, NLRP14, TP53, EMC1, SEMA3D, SMYD3, SNX33,
REEP1, PROCA1, EMID1, STRADA, ZNF311, USP9X, NBPF12, TP53AIP1, RING1, RPL3, CCDC102A, ATP1B2, TACR1, VSTM2L, TMEM70, CPLANE2, BCORL1, MRPL28, ZNF687, TAF7, NOTCH2, LINGO4, MRPL49, HOXA3, LRRC17,
NCOA5, CCBE1, HOXB6, ZNF565, RPUSD2, FNTB, RSL1D1, BRF1, TMEM59, PQBP1, POLR3C, SYCE3, RPL10, GET3, SLITRK3, TCP10L, GPR27, ARID1B, ZNF502, UBL5, YIPF3, KLHL12, ZFYVE21, GYG2, ZNF320,
GSG1L, HES6, ZNF45, SEL1L2, AMIGO2, RHBDL3, ZNF517, NAT9, ZNF2, MRPL10, SPATA45, GDPGP1, KIAA1328, ALX1, FAM231D, WFDC2, STING1, MRPL45, KCNB1, LRP11, LYSMD1, HDDC3, PRSS12, IP6K1, PIBF1,
SPATA7, CELSR1, NSUN3, TMEM109, PM20D2, LRRC49, GRWD1, RBM4B, CARM1, DOK7, KIAA1191, RELN, ASTN2, PHB2, BIN3, PPME1, RNF224, STXBP4, SUCO, STK32C, HDGF, KAAG1, RETREG2, EXOC4, ZNF844,
EIF3I, FBF1, CYP1B1, CCDC134, ZNF442, DCP1B, TGIF2-RAB5IF, KXD1, CETN3, HOXD4, ZNF512, AMOT, ACSBG2, RNF40, NLGN3, DDB1, RPL37A, PRMT6, CT62, RPA2, ZNF740, FDXR, SPATA12, SMARCAL1, WDR13,
C6orf89, ZC2HC1A, NUP35, TNKS, DGLUCY, PTPN4, FBL, SRCAP, SDF2, ASB6, FGGY, TSPAN6, MKX, LONRF2, NUDT17, CDS1, TTI2, CLN5, FMO3, RPSA, DDOST, TUSC3, PLK5, THUMPD1, KHDC1,
PAXIP1-AS2, TMEM35B, IER2, PTGIS, ACSBG1, SNRPC, DENND2A, ICE2, BTBD2, JMJD4, ZBTB48, PFN2, RPL8, RPL18, PRUNE1, PAPSS1, ALCAM, C8orf44-SGK3, ACACA, SMPD4, MAML3, PLPP2, PNKD, PDE1C, RUSF1,
GPR173, UNK, ASB12, ZNF30, LINC01590, CTXN2, ZNF554, APTX, CDH6, CPEB1, ABHD14A, TP53BP1, SH3GL3, KAT2A, CAPN1, NRG2, CYP4B1, CAPN2, HRH1, NGB, USP22, CNNM3, FRS3, CEP68, TMEM128,
KCND1, SETD1A, PLSCR2, RIMBP2, METTL16, ZNF853, ZNF839, ARMC10, MTX2, NPIPA1, ROM1, AGR3, POC1B-GALNT4, CCT4, RPLP0, ATP6V1B1, SCUBE2, ZPBP, MRPS26, KIAA1210, ISCA2, TCF7, PDE6B, ANKS3, RCOR2,
RPL13, GLI2, GREB1, TNRC6C, RIC8B, ZNF358, MPL, TGM2, STRA6, NCOA6, RTN1, ADD1, PCBD1, PYROXD2, ATRIP, PRKAR2A, MVB12B, TTLL7, CUEDC2, SPTAN1, KBTBD7, C9orf43, CCNP, PGAP3, LYPD6B,
TMED10, PRRT1, CREB3, PTPA, KCNN3, RPSA2

Low expression (77):
- STRIP2 (striatin interacting protein 2)
- RPS4Y1 (ribosomal protein S4 Y-linked 1)
- BMP5 (bone morphogenetic protein 5)
- SLC7A10 (solute carrier family 7 member 10)
- MYBPC3 (myosin binding protein C3)
- DDX3Y (DEAD-box helicase 3 Y-linked)
- UBB (ubiquitin B)
- GPR155 (G protein-coupled receptor 155)
- EIF1AY (eukaryotic translation initiation factor 1A Y-linked)
- SUMO4 (small ubiquitin like modifier 4)
- LACTB (lactamase beta)
- GLRX2 (glutaredoxin 2)
- USP9Y (ubiquitin specific peptidase 9 Y-linked)
- KDM5D (lysine demethylase 5D)
- UTY (ubiquitously transcribed tetratricopeptide repeat containing, Y-linked)
- SLC25A16 (solute carrier family 25 member 16)
- UCHL5 (ubiquitin C-terminal hydrolase L5)
- GLRX (glutaredoxin)
- UBBP4 (ubiquitin B pseudogene 4)
- CKM (creatine kinase, M-type)
- ERMN (ermin)
- GCG (glucagon)
- UPP1 (uridine phosphorylase 1)
- CMC2 (C-X9-C motif containing 2)
- MYH7 (myosin heavy chain 7)
- SHD (Src homology 2 domain containing transforming protein D)
- SPATA9 (spermatogenesis associated 9)
- ZNF80 (zinc finger protein 80)
- TSSK2 (testis specific serine kinase 2)
- PLCXD2 (phosphatidylinositol specific phospholipase C X domain containing 2)
- MTMR10 (myotubularin related protein 10)
- PXDNL (peroxidasin like)
- PCSK1 (proprotein convertase subtilisin/kexin type 1)
- ATP5MGL (ATP synthase membrane subunit g like)
- SCD (stearoyl-CoA desaturase)
- DKK1 (dickkopf Wnt signaling pathway inhibitor 1)
- MADCAM1 (mucosal vascular addressin cell adhesion molecule 1)
- MEMO1 (mediator of cell motility 1)
- DCAF4L1 (DDB1 and CUL4 associated factor 4 like 1)
- ZFY (zinc finger protein Y-linked)
- SMPD1 (sphingomyelin phosphodiesterase 1)
- WIPI1 (WD repeat domain, phosphoinositide interacting 1)
- NAMPT (nicotinamide phosphoribosyltransferase)
- C5orf58 (chromosome 5 open reading frame 58)
- TNN (tenascin N)
- SLC16A10 (solute carrier family 16 member 10)
- SLC30A10 (solute carrier family 30 member 10)
- CALML6 (calmodulin like 6)
- PRG2 (proteoglycan 2, pro eosinophil major basic protein)
- TMSB4Y (thymosin beta 4 Y-linked)
- ANKRD1 (ankyrin repeat domain 1)
- IFRD1 (interferon related developmental regulator 1)
- NDUFAF5 (NADH:ubiquinone oxidoreductase complex assembly factor 5)
- ELL2 (elongation factor for RNA polymerase II 2)
- PITX2 (paired like homeodomain 2)
- MUC3A (mucin 3A, cell surface associated)
- SLC36A1 (solute carrier family 36 member 1)
- IL31RA (interleukin 31 receptor A)
- NPPA (natriuretic peptide A)
- REG3A (regenerating family member 3 alpha)
- NFKBIB (NFKB inhibitor beta)
- KCNE5 (potassium voltage-gated channel subfamily E regulatory subunit 5)
- GPR22 (G protein-coupled receptor 22)
- SLC39A12 (solute carrier family 39 member 12)
- OOEP (oocyte expressed protein)
- COL9A3 (collagen type IX alpha 3 chain)
- DNAJC25-GNG10 (DNAJC25-GNG10 readthrough)
- XIRP2 (xin actin binding repeat containing 2)
- CCNE2 (cyclin E2)
- USP15 (ubiquitin specific peptidase 15)
- IL21R (interleukin 21 receptor)
- PDE3B (phosphodiesterase 3B)
- FLVCR2 (FLVCR choline and putative heme transporter 2)
- GAS2L3 (growth arrest specific 2 like 3)
- CCNYL1 (cyclin Y like 1)
- CATSPERQ (catsper channel auxiliary subunit theta)
- ALPK2 (alpha kinase 2)
